GO term: 4 iron, 4 sulfur cluster binding
Species: Pseudomonas aeruginosa PAO1
Database: Gene Ontology annotations
Description: Binding to a 4 iron, 4 sulfur (4Fe-4S) cluster; this cluster consists of four iron atoms, with the inorganic sulfur atoms found between the irons and acting as bridging ligands.
Identifier: GO:0051539
Synonyms: 4 Fe 4 S cluster binding; 4 iron, 4 sulphur cluster binding; 4Fe-4S cluster binding; iron-sulfur cluster 4Fe-4S binding; iron-sulphur cluster 4Fe-4S binding; tetrairon tetrasulfide cluster binding
Parent terms: is a iron-sulfur cluster binding
Aspect: molecular function
Evidence codes: IBA biological aspect of ancestor; IEA electronic annotation; ISS sequence or structural similarity

Genes annotated directly (8):
- acnA (aconitate hydratase): enables, ISS; IBA; ISS PMID:7588761
- acnB (aconitate hydratase B): enables, IEA; ISS; IBA
- hemN (oxygen-independent coproporphyrinogen-III oxidase): enables, ISS; IBA
- PA0665 (iron-sulfur cluster insertion protein ErpA): enables, IBA
- PA0794 (aconitate hydratase): enables, IBA
- PA1045 (ATP-dependent DNA helicase DinG): enables, IBA; IEA
- PA3481 (hypothetical protein): enables, IBA
- sdhB (succinate dehydrogenase iron-sulfur subunit): enables, ISS PMID:3008846

Genes annotated directly: enables, IEA (41):
PA3377, PA3491, ispG, PA1779, lipA, PA3806, narG, fdnG, PA2956, leuC, napA, moaA1, PA3912, PA4333, mutY, PA5181, sdaA, PA2714, fdnH, pqqE, gltD, glcF, moaA2, edd, PA0975,
lytB, cysH, nirJ, nuoI, PA3913, PA4928, sdaB, nuoB, nth, nrdG, PA3490, PA1192, nuoF, nadA, PA0069, napF

Genes annotated directly: enables, IEA; IBA (4):
- PA0386 (coproporphyrinogen III oxidase)
- PA0916 (ribosomal protein S12 methylthiotransferase RimO)
- PA1847 (Fe/S biogenesis protein NfuA)
- PA3980 ((dimethylallyl)adenosine tRNA methylthiotransferase)
